microRNA set: GO0046069 cgmp catabolic process
Species: Mus musculus
Database: miEAA, miRWalk GO mature

microRNAs (4):
- mmu-miR-24-3p
- mmu-miR-297a-5p
- mmu-miR-541-5p
- mmu-miR-7b-5p
